Disease: Staphylococcal Infections
Species: Homo sapiens
Database: Rat Genome Database disease ontology annotations
Description: Infections with bacteria of the genus STAPHYLOCOCCUS.
Identifier: DOID:9008885
Synonyms: Staphylococcal Infection
Parent terms: is a Gram-Positive Bacterial Infections
Child terms with annotated genes: immunodeficiency 107 (1); Staphylococcal Pneumonia (15); Staphylococcal Skin Infections (6); Methicillin-Resistant Staphylococcus Aureus Infection (1)
Evidence codes: EXP inferred from experiment; IAGP association of genotype and phenotype; IDA direct assay; IGI genetic interaction; ISO sequence orthology

Genes annotated directly (16):
- ACE (angiotensin I converting enzyme): EXP from CTD PMID:8186310
- CD163 (CD163 molecule): exacerbates, ISO PMID:32199911
- CD36 (CD36 molecule (CD36 blood group)): EXP from CTD PMID:15690042
- CFTR (CF transmembrane conductance regulator): IGI PMID:28756021
- CSF3 (colony stimulating factor 3): EXP from CTD PMID:27737899
- CXCL8 (C-X-C motif chemokine ligand 8): EXP from CTD PMID:23661603
- IL10 (interleukin 10): treatment, ISO PMID:23993644
- IL2 (interleukin 2): ISO PMID:21603642
- IL4 (interleukin 4): susceptibility, IAGP PMID:18422436
- IRAK3 (interleukin 1 receptor associated kinase 3): treatment, ISO PMID:28954388
- LTF (lactotransferrin): IDA PMID:10030017
- SLC11A1 (solute carrier family 11 member 1): IGI PMID:28756021
- SLC6A14 (solute carrier family 6 member 14): IGI PMID:28756021
- STAT2 (signal transducer and activator of transcription 2): ameliorates, ISO PMID:30337919
- TLR2 (toll like receptor 2): EXP from CTD PMID:23661603
- XRN1 (5'-3' exoribonuclease 1): susceptibility, IAGP PMID:24847357

Further genes annotated to more specific terms (18):
- SFTPB (surfactant protein B)
- AKT1 (AKT serine/threonine kinase 1)
- RIPK3 (receptor interacting serine/threonine kinase 3)
- PRKN (parkin RBR E3 ubiquitin protein ligase)
- OTULIN (OTU deubiquitinase with linear linkage specificity)
- CD86 (CD86 molecule)
- FN1 (fibronectin 1)
- NOD2 (nucleotide binding oligomerization domain containing 2)
- IL15 (interleukin 15)
- SREBF2 (sterol regulatory element binding transcription factor 2)
- ASIP (agouti signaling protein)
- IFNAR1 (interferon alpha and beta receptor subunit 1)
- IL1B (interleukin 1 beta)
- SERPINF1 (serpin family F member 1)
- IL18 (interleukin 18)
- PTPN11 (protein tyrosine phosphatase non-receptor type 11)
- IL17A (interleukin 17A)
- IL33 (interleukin 33)
